acetyl-CoA acetyltransferase-2 deficiency
Homo sapiens, GenCC gene-disease validity submissions

Identifier: MONDO:0013548

Genes (1):
- ACAT2 (acetyl-CoA acetyltransferase 2): limited (autosomal recessive, Ambry Genetics)

Shown not to apply (1):
- ACAT2 : no known disease relationship (unknown, ClinGen) PMID:15733928 PMID:24309898
